# cone photoresponse recovery (GO:0036368)

Organism: Homo sapiens
Source: miEAA, GO Annotations indirect mature

microRNAs (106):
hsa-miR-7157-5p hsa-miR-4509 hsa-miR-1285-3p hsa-miR-1247-3p hsa-miR-5586-3p hsa-miR-561-5p hsa-miR-6851-3p hsa-miR-7703 hsa-miR-196a-3p hsa-miR-4695-5p hsa-miR-658 hsa-miR-4647 hsa-miR-620 hsa-miR-939-3p hsa-miR-10b-5p hsa-miR-3613-3p hsa-miR-4668-5p hsa-miR-372-5p hsa-miR-371a-5p hsa-miR-5189-5p hsa-miR-548as-3p hsa-miR-6893-5p hsa-miR-4797-5p hsa-miR-556-5p hsa-miR-5008-5p
hsa-miR-3622b-5p hsa-miR-766-3p hsa-miR-548t-3p hsa-miR-6512-3p hsa-miR-183-5p hsa-miR-20b-3p hsa-miR-665 hsa-miR-6746-5p hsa-miR-6860 hsa-miR-661 hsa-miR-4252 hsa-miR-1324 hsa-miR-6828-5p hsa-miR-4421 hsa-miR-593-5p hsa-miR-5699-3p hsa-miR-616-5p hsa-miR-508-5p hsa-miR-3188 hsa-miR-377-5p hsa-miR-140-3p hsa-miR-371b-5p hsa-miR-6720-3p hsa-miR-2467-5p hsa-miR-455-3p
hsa-miR-3664-3p hsa-miR-6807-5p hsa-miR-485-5p hsa-miR-6715a-3p hsa-miR-27b-5p hsa-miR-1270 hsa-miR-2114-5p hsa-miR-6801-5p hsa-miR-4310 hsa-miR-5588-3p hsa-miR-1827 hsa-miR-373-5p hsa-miR-548at-3p hsa-miR-10a-5p hsa-miR-6499-3p hsa-miR-6830-5p hsa-miR-1292-3p hsa-miR-6516-5p hsa-miR-873-5p hsa-miR-6089 hsa-miR-4733-5p hsa-miR-3914 hsa-miR-548ay-3p hsa-miR-548ap-3p hsa-miR-944
hsa-miR-3975 hsa-miR-339-5p hsa-miR-4649-3p hsa-miR-510-3p hsa-miR-4793-3p hsa-miR-5690 hsa-miR-6771-5p hsa-miR-6720-5p hsa-miR-940 hsa-miR-5197-5p hsa-miR-6776-3p hsa-miR-4426 hsa-miR-4302 hsa-miR-4316 hsa-miR-6884-5p hsa-miR-18b-3p hsa-miR-612 hsa-miR-6808-5p hsa-miR-4683 hsa-miR-4768-3p hsa-miR-510-5p hsa-miR-4722-5p hsa-miR-548aa hsa-miR-6086 hsa-miR-7977
hsa-miR-6849-3p hsa-miR-4662b hsa-miR-3166 hsa-miR-759 hsa-miR-3187-5p hsa-miR-4433a-3p
